Organism: Mus musculus
Source: DIANA-TarBase v9

Targets supported by HITS-CLIP (2):
Kmt2a, Ulbp1

microRNA: mmu-miR-1945
